GO term: protein localization to adherens junction
Species: Homo sapiens
Database: Gene Ontology annotations
Description: Any process in which a protein is transported to, and/or maintained at the adherens junction.
Identifier: GO:0071896
Synonyms: protein localisation in adherens junction; protein localisation in cell-cell adherens junction; protein localisation to adherens junction; protein localisation to cell-cell adherens junction; protein localization in adherens junction; protein localization in cell-cell adherens junction
Parent terms: is a protein localization to cell-cell junction
Aspect: biological process
Evidence codes: IBA biological aspect of ancestor; IMP mutant phenotype

Genes annotated directly (4):
- TJP1 (tight junction protein 1): involved in, IMP (occurs in microvascular endothelial cell) PMID:25753039
- SCRIB (scribble planar cell polarity protein): involved in, IMP (has input APC) PMID:16611247
- ACTB (actin beta): involved in, IMP (occurs in intestinal epithelial cell) PMID:22855531
- MPP7 (MAGUK p55 scaffold protein 7): involved in, IMP PMID:17237226; IBA
